Organism: Homo sapiens
Source: Probes & Drugs

Targets (10):
- SLC22A2 (solute carrier family 22 member 2): cellular pActivity 4.05
- PLAU (plasminogen activator, urokinase): biochemical pActivity 4.7
- HTR3B (5-hydroxytryptamine receptor 3B): biochemical pActivity 5.63; cellular pActivity 5.63
- SLC22A1 (solute carrier family 22 member 1): cellular pActivity 4.39
- HTR3A (5-hydroxytryptamine receptor 3A): biochemical pActivity 5.63; cellular pActivity 5.63
- HTR3D (5-hydroxytryptamine receptor 3D): biochemical pActivity 5.63; cellular pActivity 5.63
- HTR3C (5-hydroxytryptamine receptor 3C): biochemical pActivity 5.63; cellular pActivity 5.63
- SLC22A3 (solute carrier family 22 member 3): cellular pActivity 4.0
- AOC3 (amine oxidase copper containing 3): cellular pActivity 4.11
- HTR3E (5-hydroxytryptamine receptor 3E): biochemical pActivity 5.63; cellular pActivity 5.63

Compound: PHENYLGUANIDINE
